Vesicular stomatitis virus (serotype New Jersey / strain Missouri): curated Gene Ontology annotations
Source: UniProt-GOA
Evidence codes: ISS sequence or structural similarity

host cell cytoplasm (cellular component, GO:0030430)
- P (Phosphoprotein): located in, ISS
